Organism: Homo sapiens
Source: Rat Genome Database Pathway Ontology annotations
Evidence codes: EXP inferred from experiment

Genes annotated directly (1):
- HRH2 (histamine receptor H2): EXP from SMPDB

Pathway: cimetidine pharmacokinetics pathway
The pathway of processing - absorption, distribution, metabolism or elimination - of cimetidine. Genetic variations can cause differences in the response of the organism to the drug.
Identifier: PW:0002111
Parent terms: is a cimetidine drug pathway
